# spinal cord sulcus limitans

Organism: Mus musculus
Source: Alliance of Genome Resources curated wild-type expression
Aspect: anatomical structure

Genes expressed here (6):
- Atp1b1 (ATPase, Na+/K+ transporting, beta 1 polypeptide): (TS23, RNA in situ) PMID:21267068
- Cdh4 (cadherin 4): (TS20, immunohistochemistry) PMID:8612964
- Dlx1 (distal-less homeobox 1): (TS20, RNA in situ) PMID:7577675
- Nyap1 (neuronal tyrosine-phosphorylated phosphoinositide 3-kinase adaptor 1): (TS23, RNA in situ) PMID:21267068
- Oprl1 (opioid receptor-like 1): (TS23, RNA in situ) PMID:21267068
- Zdhhc2 (zinc finger, DHHC domain containing 2): (TS23, RNA in situ) PMID:21267068

Identifier: EMAPA:17584
Parent terms: part of spinal cord lateral wall
